microRNA set: NONHSAG032221
Species: Homo sapiens
Database: miEAA, NPInter mature

microRNAs (1):
hsa-miR-488-3p
